eGFP-JUND K562 hg19
Homo sapiens, Enrichr library ENCODE TF ChIP-seq 2015

Set type: target genes near binding peaks of a transcription factor in ChIP experiments
Resource: http://genome.ucsc.edu/ENCODE/downloads.html

Genes (2000):
AAMDC, AAMP, AARS1, ABCA11P, ABCA17P, ABCA2, ABCB9, ABCF3, ABCG1, ABCG2, ABHD1, ABHD11, ABHD13, ABI3BP, ABO, ABR, ABRAXAS2, ACAA2, ACACA, ACAD11, ACBD7, ACCSL, ACER2, ACOT13, ACP2,
ACSF3, ACTL6B, ACTL8, ACTN4, ACTR2, ACTR3C, ACY1, ADAT2, ADGRA2, ADGRE5, ADGRG7, ADIPOR1, ADIPOR2, ADNP2, ADO, ADSL, AFAP1-AS1, AFG2B, AFTPH, AGBL2, AGTPBP1, AIFM2, AIMP2, AIP, AK4,
AKIRIN2, ALDH18A1, ALDH1B1, ALDH2, ALG1, ALG11, ALG9, ALKBH1, ALKBH2, ALKBH4, ALMS1, AMFR, AMPD2, AMZ2, ANAPC1, ANAPC11, ANK2, ANKEF1, ANKRA2, ANKRD34A, ANKRD42, ANKRD44, ANKRD54, ANKRD63, ANO8,
ANXA1, ANXA3, AP2A2, AP2B1, AP3M1, AP4S1, AP5S1, APEX1, APH1A, APLNR, APOBEC3B, APOBEC3C, APOC1, APOL1, APRT, APTX, AQP10, AQP8, ARAP1, AREL1, ARF4, ARFGAP1, ARFGAP3, ARFGEF2, ARFIP2,
ARHGAP17, ARHGAP18, ARHGAP33, ARHGAP5-AS1, ARHGDIB, ARHGEF12, ARHGEF18, ARHGEF26-AS1, ARHGEF39, ARHGEF40, ARL1, ARL2, ARL2-SNX15, ARL4A, ARL6, ARMCX3, ARMCX6, ARRDC2, ARSK, ART1, ART4, ASB3, ASB8, ASH2L, ASPM,
ASTE1, ASXL1, ASXL2, ATF1, ATF6, ATG16L1, ATG2B, ATG4D, ATG7, ATL3, ATN1, ATOX1, ATP10D, ATP2A3, ATP5MC1, ATP5MK, ATP6AP1, ATP6V0A2, ATP6V0C, ATP8B3, ATPSCKMT, ATRIP, ATXN2, B2M, B3GALT4,
B3GNT2, B3GNT6, B4GALT4, B4GALT7, BABAM2, BACH2, BAG5, BAIAP2L1, BAMBI, BATF2, BAX, BAZ1B, BBC3, BBS1, BBS2, BBS7, BCAS4, BCAT2, BCKDHB, BCL6, BCL7A, BCLAF1, BDKRB2, BDNF-AS, BEND6,
BEX2, BEX4, BIRC2, BIRC3, BIRC5, BIVM, BLM, BLOC1S2, BLZF1, BMI1, BMS1P4, BOD1L2, BORA, BORCS8, BORCS8-MEF2B, BPNT1, BRCA1, BRME1, BRMS1, BTBD18, BTG3, BUD13, C12orf43, C12orf60, C1GALT1C1,
C1orf174, C1orf21, C1orf52, C1orf74, C2CD5, C2orf68, C5AR1, C5orf46, C7orf25, C9orf72, C9orf85, CA9, CABIN1, CACTIN-AS1, CACUL1, CALB1, CALCOCO1, CALCRL, CALHM3, CALML4, CAMK1, CAMK2N2, CAMP, CAPN7, CAPZA1,
CARMIL3, CASC3, CASP6, CASTOR3P, CASZ1, CATIP, CATSPER2P1, CC2D1A, CCDC102B, CCDC121, CCDC127, CCDC13, CCDC134, CCDC138, CCDC14, CCDC149, CCDC152, CCDC169, CCDC169-SOHLH2, CCDC191, CCDC22, CCDC24, CCDC25, CCDC32, CCDC34,
CCDC50, CCDC51, CCDC57, CCDC70, CCDC80, CCDC93, CCDC9B, CCIN, CCL8, CCM2, CCP110, CCS, CCSER2, CCT3, CCT6B, CD109, CD226, CD2AP, CD37, CD3D, CD47, CD93, CDC16, CDC25C, CDCA5,
CDHR4, CDIP1, CDK11A, CDK11B, CDK15, CDK19, CDK2, CDK20, CDK5RAP2, CDKAL1, CDKL3, CDKN3, CDNF, CDPF1, CDS2, CEBPZ, CECR2, CELF6, CENATAC, CEND1, CENPW, CEP192, CEP20, CEP41, CEP55,
CEP78, CEP83, CEP97, CERT1, CETN3, CFAP184, CFAP263, CFAP299, CFH, CFP, CGB1, CHAF1A, CHCHD4, CHD2, CHD8, CHD9, CHID1, CHMP6, CHORDC1, CHPF, CHTF18, CHTOP, CIAO1, CIMAP1C, CIP2A,
CISD1, CISD3, CIZ1, CKAP2, CKLF, CKLF-CMTM1, CLCN3, CLDN6, CLSTN3, CLUHP3, CMC1, CNGA1, COA3, COA5, COASY, COCH, COG6, COIL, COL15A1, COL4A5, COL8A2, COMMD9, COPS3, COPS5, COPZ1,
COQ10B, CORO2A, CPA6, CPZ, CREB1, CREB3L3, CREG1, CRIP3, CRPPA, CRTC3, CRYZL1, CSAG1, CSF2RB, CSGALNACT2, CSNK1E, CSRNP2, CSRP1, CSTF2, CSTPP1, CTBP1-DT, CTNNBL1, CTNS, CTSD, CTSF, CTSL,
CTSZ, CTU2, CUL4B, CUTA, CWC15, CWF19L1, CYB561A3, CYB5D1, CYBA, CYC1, CYCS, CYFIP1, CYP17A1, CYP51A1, CYTH4, CYTOR, DBF4B, DBI, DCAF4L2, DCAF5, DCAF8, DCP1B, DCTN1, DCTPP1, DCUN1D1,
DCUN1D5, DCXR, DDHD1, DDO, DDOST, DDX19B, DDX20, DDX21, DDX24, DDX39A, DDX47, DDX5, DDX54, DDX55, DECR1, DECR2, DEDD, DEFB135, DENR, DESI1, DGAT1, DHDDS, DHODH, DHRS12, DHRS7,
DHTKD1, DHX57, DIPK1A, DIS3L2, DLEU1, DLG4, DNAAF10, DNAJA1, DNAJC13, DNAJC17, DNASE1L3, DNASE2, DNPH1, DNTTIP2, DOK2, DOLK, DOP1A, DPAGT1, DPH2, DPP3, DPP7, DPPA2, DRG1, DRG2, DSG2,
DSN1, DTX3L, DUS2, DUS4L, DUT, DYNC1H1, DYNC1I1, DYNC1LI2, DYNC2I1, DYNLT3, E2F8, EARS2, EBAG9, EBNA1BP2, EBP, EBPL, ECHDC1, ECHDC3, EDN1, EDRF1, EEF1A2, EEF1B2, EEF1G, EEFSEC, EFCAB13,
EFCAB7, EFHB, EFL1, EFNA4, EFNB1, EGFL7, EHD3, EHHADH, EIF2B1, EIF3E, EIF3K, EIF3M, EIF4A2, EIF4EBP3, EIF4G1, ELMOD2, ELOC, ELOF1, ELOVL1, ELOVL5, ELP2, ELP4, ELSPBP1, EMC10, EMC2,
EMC3, EMC9, EME1, EMG1, ENDOG, ENDOV, ENO2, ENOX2, ENTPD3, ENTREP3, EOLA1, EOLA2, EPB41L2, EPCAM, EPG5, EPHX1, EPOR, ERAL1, ERBB3, ERCC5, ERCC6L, ERCC8, ERF, ERGIC3, ERICH1,
ERLIN1, ERMAP, ERMN, ERP44, ERV3-1, ERVV-2, ESCO2, ESR2, ETHE1, ETV4, EVI5, EXD3, EXOC1, EXOC7, EXOSC2, EXT1, F2RL2, FA2H, FAAP24, FAM111A, FAM13A, FAM161A, FAM161B, FAM168B, FAM174A,
FAM218A, FAM220A, FAM234B, FAM241A, FAM24B, FAM24B-CUZD1, FAM78A, FANCG, FANCM, FARP2, FARSA, FASTKD4, FBF1, FBXL18, FBXL20, FBXL5, FBXO21, FBXO38, FBXO48, FBXW8, FCF1, FCMR, FDX1, FDXACB1, FEM1C,
FGD2, FIBP, FIGNL1, FITM2, FKBP4, FLJ30679, FLJ37035, FLOT2, FLRT3, FLVCR1-DT, FN1, FOSL2, FOXN2, FPR1, FPR3, FSBP, FSD2, FTCDNL1, FUCA1, FUNDC1, FXR1, FXYD4, FYB1, FYRD1, FZD9,
G3BP2, G6PC3, GADD45GIP1, GALK2, GALNT10, GALNT11, GALNT6, GAPDHS, GAR1, GAS5, GATB, GATD3, GBA1, GBP2, GCAT, GDF2, GEMIN4, GET1, GET4, GFI1B, GFM2, GGA2, GGCT, GGCX, GHDC,
GHRL, GJA9, GJA9-MYCBP, GLE1, GLIPR1L1, GLIPR1L2, GLRA1, GLTP, GLYCTK, GMEB1, GMFB, GMFG, GMIP, GNA13, GNAL, GNAO1, GNL2, GNL3, GNPTG, GNS, GOLGA7, GON4L, GOPC, GPALPP1, GPATCH2,
GPATCH4, GPD1L, GPKOW, GPR107, GPR160, GPR180, GPR20, GPR39, GPR63, GPS1, GPSM1, GPX4, GPX5, GRAMD2B, GRPEL1, GRWD1, GSS, GSTM4, GSTZ1, GTF2F1, GTF3C1, GTPBP8, GTSE1-DT, GUF1, GUSBP11,
GYG1, H2BC8, H3C7, HAUS1, HAUS5, HAX1, HBD, HCCS, HEATR1, HELZ, HEMK2, HHEX, HILPDA, HK1, HLCS, HLX, HMCES, HNRNPA1L2, HNRNPA3, HNRNPDL, HNRNPF, HNRNPH2, HOXC10, HOXC9, HPRT1,
HPS3, HRC, HSCB, HSF1, HSP90AB1, HSPB1, HSPD1, HTATIP2, HTR3A, HTT-AS, HVCN1, HYCC2, HYPK, IBA57, IBTK, IDH3G, IDI1, IDUA, IER5L, IFI27L1, IFRD2, IFT140, IFT38, IFT43, IFT81,
IK, IKBKE, IKBKG, IKZF1, IKZF4, IL10RA, IL17RA, IL17RC, IL20RB, IL32, IL40, IL5RA, IL7R, ILRUN, IMPACT, ING1, ING4, INHA, INO80, INPP5D, INPP5K, INTS14, INTS3, INTS6L, INTU,
IPO8, IQCE, IRF7, IRF9, IRGC, ISCA1, IST1, ITGAX, ITGB3BP, ITM2A, ITPR1, ITPRIPL2, JPT1, JRKL, JTB, KANSL2, KASH5, KAT7, KBTBD4, KBTBD6, KBTBD7, KCNC3, KCTD19, KCTD5, KDELR2,
KDF1, KDM1B, KDM4D, KDM5C, KEL, KHDC4, KHDRBS1, KHK, KIAA0319, KIAA0513, KIAA0825, KIAA1328, KICS2, KIF24, KIF2C, KIF3C, KIF9, KLC4, KLF3-AS1, KLHL17, KLHL18, KLHL22, KLHL4, KLK10, KMT2C,
KNOP1, KPNA3, KPNB1, KPTN, KRABD4, KRI1, KRT19, KRT42P, KYAT1, LAGE3, LAMB1, LAMP2, LAMTOR1, LAMTOR5, LAP3, LARS1, LCAT, LCLAT1, LDLRAP1, LETM2, LHFPL5, LIG4, LIN52, LIN7C, LINC00173,
LINC00426, LINC01816, LINC02913, LIPG, LIPH, LMAN2, LOC100128098, LOC100128338, LOC100130197, LOC100130557, LOC100131067, LOC100131347, LOC100133612, LOC100133957, LOC100133991, LOC100144597, LOC100272228, LOC100287042, LOC100287177, LOC100287765, LOC100288069, LOC100288181, LOC100288428, LOC100289361, LOC100294362,
LOC100302640, LOC100306951, LOC100499466, LOC100505648, LOC100505715, LOC100505854, LOC100506428, LOC100506930, LOC100507462, LOC100507495, LOC100507501, LOC100653515, LOC144486, LOC147804, LOC150776, LOC152225, LOC157381, LOC158572, LOC255512, LOC257358, LOC283922, LOC284385, LOC285456, LOC285501, LOC285819,
LOC339926, LOC340037, LOC340544, LOC344595, LOC375190, LOC388553, LOC389458, LOC389705, LOC399815, LOC400643, LOC401052, LOC440117, LOC441242, LOC441601, LOC644145, LOC653653, LOC728024, LOC728084, LOC728537, LOC728558, LOC728613, LOC728978, LOC729156, LOC729678, LOC729852,
LOC730101, LRATD2, LRR1, LRRC14, LRRC15, LRRC20, LRRC23, LRRC25, LRRC27, LRRC40, LRRC46, LRRC49, LRRC8A, LRRC8B, LRRC8C, LRRC8E, LRRTM2, LRTOMT, LSS, LTV1, LURAP1, LUZP1, LYAR, LYL1, LYSMD2,
LYSMD3, LYVE1, LZTFL1, MAGEA12, MAGEA8, MAGEC2, MAGT1, MAN2A1, MAP1LC3B2, MAP3K1, MAP3K11, MAP7, MAPK8IP3, MAPKAP1, MARCHF6, MARCHF7, MARK3, MARS2, MAST1, MASTL, MAT1A, MBD2, MBIP, MBOAT1, MBTPS1,
MBTPS2, MCAT, MCM2, MCM5, MCTS2, MDM2, MDM4, MDP1, MEA1, MED18, MED24, MED25, MED30, MED31, MED7, MED8, MED9, MELK, MELTF, METTL25B, METTL27, MFN2, MFSD1, MIEF1, MINPP1,
MIR1208, MIR1307, MIR145, MIR1539, MIR212, MIR2861, MIR3124, MIR3184, MIR3189, MIR3615, MIR3649, MIR3655, MIR3667HG, MIR3676, MIR3928, MIR3939, MIR3960, MIR4271, MIR4664, MIR4674, MIR4706, MIR4733, MIR4754, MIR611, MIR658,
MIR9-1, MIR933, MKRN3, MLF1, MLF2, MLX, MLXIPL, MMP10, MMP13, MMP19, MMP9, MNAT1, MNX1-AS1, MOB3B, MOCS1, MOGAT3, MOGS, MON2, MORC1, MORN1, MOSPD2, MPHOSPH6, MPZL3, MRAP2, MRE11,
MRM3, MRPL10, MRPL16, MRPL20, MRPL27, MRPL28, MRPL3, MRPL33, MRPL43, MRPL44, MRPS12, MRPS14, MRPS23, MRPS27, MRPS28, MRPS31, MRPS34, MRTFB, MS4A3, MSS51, MTERF4, MTF1, MTFR1L, MTHFD2L, MTIF2,
MTRFR, MUL1, MUTYH, MVK, MX1, MXI1, MXRA8, MYNN, MYO18A, MYO1D, MZT1, MZT2B, N4BP1, N4BP2, N4BP2L2, NAA15, NAA25, NAA30, NAA35, NADSYN1, NAE1, NAPA, NARF, NARS1, NAT14,
NAXD, NBEAL2, NCAPD2, NCAPH2, NCF4, NCK1, NCKAP1L, NCKIPSD, NCOA7, NCOR1, NDFIP2, NDUFA11, NDUFA2, NDUFA3, NDUFAF7, NDUFB3, NDUFB4, NDUFB5, NDUFB9, NDUFS3, NDUFS7, NECAB3, NEIL2, NEIL3, NEK2,
NELFA, NEMF, NEURL2, NFKBIA, NFKBIZ, NFRKB, NFXL1, NFYA, NHERF1, NHP2, NIF3L1, NIPBL, NIPSNAP3B, NKAPD1, NLRP12, NLRP4, NLRX1, NME7, NMRK1, NOC4L, NOD1, NOL11, NOP2, NOP53, NOP58,
NPAT, NPHP1, NPPC, NQO1, NR3C2, NRBP2, NRDE2, NRN1L, NRROS, NSA2, NSL1, NSMCE1, NSUN3, NSUN5, NSUN6, NUCB2, NUDT16L1, NUDT16L2P, NUDT18, NUDT22, NUDT5, NUFIP1, NUFIP2, NUP160, NUP210,
NUP62, NUP88, NUP93, NUPR1, NUSAP1, OAF, OBI1, OCIAD1, ODC1, ODF2, OFD1, OGDHL, OIP5, OLA1, OPN4, OR11H6, OR2L13, ORAI3, ORC3, ORMDL1, OS9, OSBPL3, OSBPL5, OSBPL8, OSTM1,
OTUD6B, OTUD7B, P2RY1, PABIR2, PABIR3, PACSIN1, PAF1, PAFAH1B1, PAGE5, PAPOLG, PARP2, PBRM1, PCBD2, PCBP4, PCCA, PCED1B, PCGF1, PCNA, PCNX4, PCYT1A, PCYT1B, PDCD11, PDCD2L, PDCD7, PDE12,
PDE4C, PDF, PDHB, PDIA3, PDIA5, PDIA6, PDK1, PDK3, PDLIM3, PDP2, PDS5A, PDSS2, PEBP1, PEPD, PER1, PET117, PEX11B, PEX3, PEX5, PEX7, PFAS, PFKM, PGBD4, PGGT1B, PGRMC1,
PHF20L1, PI4KB, PIGL, PIGT, PIGX, PIH1D1, PIH1D2, PIK3R4, PIM3, PISD, PKIA, PKLR, PKM, PKMYT1, PKN1, PKN3, PKP3, PLAAT3, PLAUR, PLCG2, PLEKHA1, PLEKHF2, PLEKHG4, PLEKHM3, PLGRKT,
PLIN3, PLK3, PLOD1, PLP2, PLPBP, PLRG1, PLSCR3, PLSCR4, PMEL, PMFBP1, PMM1, PMPCB, PMS2P3, PNISR, PNPLA3, PNPO, PNPT1, PNRC2, POC1A, POFUT4, POGLUT2, POLD1, POLD2, POLE2, POLR1A,
POLR1F, POLR2A, POLR2B, POLR2K, POLR2L, POLR2M, POLR3GL, POMK, POMT2, POP4, POU4F1, PPAN, PPAN-P2RY11, PPCS, PPIC, PPP1R14A, PPP2R1A, PPP2R3C, PPP5C, PRDM15, PRDX3, PREB, PRELID3A, PRH1-PRR4, PRKCG,
PRKCQ, PRKN, PRMT2IP, PROCA1, PROKR1, PRPF31, PRR13, PRR14, PRR16, PRR29, PRSS16, PRXL2A, PSAPL1, PSD4, PSMA2, PSMC3, PSMC3IP, PSMC4, PSMC5, PSMD10, PSMD7, PSME3, PSPC1, PSPH, PSTPIP2,
PTCD2, PTCD3, PTCH1, PTDSS2, PTGER1, PTGES3, PTGS1, PTK2B, PTPN6, PTPRC, PTPRS, PTPRU, PTRH1, PTTG1, PUF60, PUS7L, PXK, PYGL, QARS, QTGAL, R3HCC1L, RAB11B, RAB11FIP2, RAB27A, RAB27B,
RAB32, RAB33B, RAB3B, RAB3GAP1, RAB40C, RAB4B, RAB4B-EGLN2, RAB6B, RABEPK, RACGAP1, RAD23A, RAD23B, RAD51, RAD52, RAD54B, RAD54L, RADIL, RAI1, RALB, RANBP10, RANGAP1, RARS2, RASA1, RASL10B, RASSF1,
RBBP4, RBBP9, RBFA, RBL1, RBM14, RBM14-RBM4, RBM23, RBM26-AS1, RBM34, RBM4, RBM5, RBM8A, RBSN, RDH10, RECQL4, RECQL5, REEP4, REL, RETREG3, RFC3, RFESD, RFNG, RFX2, RFXAP, RGS5,
RHOB, RHOC, RHOH, RHOV, RILPL2, RIOK1, RIOX1, RIPK2, RMRP, RNASEH1, RNASEH1-DT, RNASET2, RNF144A, RNF181, RNF185, RNF207, RNF220, RNF24, RNFT2, ROMO1, RP2, RPAIN, RPE, RPGR, RPIA,
RPL13, RPL22L1, RPL3, RPL34, RPL36AL, RPL38, RPL4, RPL8, RPS11, RPS13, RPS19, RPS19BP1, RPS23, RPS27L, RPS28, RPS6KC1, RPSA2, RRP1, RSPH3, RTCA, RTCB, RTL6, RTL8C, RTL9, RTTN,
RUNDC3A, RUSC1, RUSF1, RXYLT1, S100A1, SAC3D1, SACK1D, SAGE1, SAMD13, SAMHD1, SAP30L-AS1, SAT1, SAXO2, SAYSD1, SCAMP2, SCARB2, SCARNA17, SCHIP1, SCN9A, SDAD1, SDCBP, SDR39U1, SEC24C, SEC31A, SEL1L,
SELENOF, SEMA3C, SENP1, SENP2, SENP7, SEPTIN11, SEPTIN2, SEPTIN6, SEPTIN7, SEPTIN7P2, SERAC1, SERP1, SERPINB1, SERPINB8, SERTAD2, SETD5, SETD7, SETDB1, SEZ6, SF3A1, SF3B1, SGSM3, SH2D1B, SHARPIN, SHC2,
SHLD1, SHLD2, SHMT1, SHQ1, SIRT1, SIRT4, SIRT5, SKA1, SKA3, SKIC8, SLAMF7, SLC10A7, SLC12A7, SLC16A5, SLC18B1, SLC19A1, SLC25A11, SLC25A15, SLC25A17, SLC25A20, SLC25A21, SLC25A27, SLC25A4, SLC25A53, SLC26A6,
SLC27A3, SLC29A1, SLC30A1, SLC30A5, SLC35A3, SLC35A4, SLC35B2, SLC35D4, SLC35E4, SLC35G2, SLC37A1, SLC37A4, SLC39A10, SLC45A4, SLC46A1, SLC60A2, SLC66A2, SLC7A11, SLC7A5, SLIRP, SLU7, SMARCAL1, SMARCC1, SMC4, SMCO1,
SMG8, SMIM10, SMIM14, SMOX, SMPD2, SMU1, SNAP25, SNAPC5, SNAR-G1, SNF8, SNHG32, SNHG6, SNORA17A, SNORA24, SNORD17, SNORD25, SNRK, SNRNP200, SNRNP40, SNRPB, SNRPB2, SNX10, SNX16, SNX19, SOCS1,
SOHLH2, SP140, SP3, SPAG16, SPAST, SPATA13, SPATA7, SPCS2, SPCS3, SPG21, SPMIP3, SPO11, SPOCD1, SPOUT1, SPRR2D, SPRY1, SPRYD3, SPTA1, SPTY2D1, SPX, SRFBP1, SRPX2, SRSF1, SRSF11, SRXN1,
SS18L2, SSC4D, SSMEM1, SSR2, ST3GAL1, ST7L, ST8SIA4, STAG3L4, STARD9, STEAP3, STEEP1, STIL, STIMATE, STIMATE-MUSTN1, STMN4, STN1, STX16, STX16-NPEPL1, STX4, STX5, STX7, STXBP5L, STYK1, STYX, SULT1A2,
SULT4A1, SUMO1P1, SUMO3, SUN1, SUPT16H, SUPT5H, SURF6, SVOP, SWI5, SYAP1, SYNPO2, SYT5, TAF10, TAF13, TAF2, TAF5, TAF6L, TAF9B, TALDO1, TASOR, TASP1, TATDN1, TBC1D23, TBC1D25, TBC1D31,
TBC1D8B, TBC1D9B, TBCC, TBCEL, TCAIM, TCEAL7, TCF7L2, TCHP, TCTA, TCTN2, TCTN3, TDRG1, TDRKH, TEDC1, TEF, TEFM, TEN1, TEN1-CDK3, TENT2, TENT5B, TERF2, TESC, TESK2, TESMIN, TESPA1,
TFG, TFR2, TGFB1, TGFBR2, TGM2, THADA, THOC2, THSD1P1, THUMPD2, THUMPD3, THYN1, TICAM1, TICAM2, TICRR, TIFA, TIMELESS, TIMM10B, TIMM29, TIMM8A, TIMM8B, TIMMDC1, TKT, TLL2, TLR5, TM7SF2,
TMCC1, TMED1, TMED7, TMED7-TICAM2, TMEM106C, TMEM109, TMEM120A, TMEM129, TMEM140, TMEM141, TMEM14A, TMEM154, TMEM170A, TMEM175, TMEM177, TMEM184C, TMEM185B, TMEM256, TMEM256-PLSCR3, TMEM39A, TMEM39B, TMEM41B, TMEM52, TMEM59, TMEM59L,
TMEM65, TMSB10, TMSB4X, TMT1A, TMT1B, TMX1, TMX2, TMX2-CTNND1, TNFRSF10B, TNFRSF14, TNFRSF17, TNFRSF21, TNFSF10, TNIP2, TNK1, TOMM20L, TOP6BL, TOR1A, TP53RK, TP53TG1, TPGS1, TPH2, TPST1, TPT1, TRAK2,
TRAPPC2, TREX1, TRIM11, TRIM38, TRIM4, TRIM56, TRIM68, TRIP4, TRIR, TRMT61A, TRPC2, TRPM7, TRPT1, TRPV3, TRUB1, TSC22D2, TSEN34, TSG101, TSHZ1, TSLIG3C, TSPAN3, TSPAN31, TSPYL2, TSR2, TSR3,
TTC39B, TTLL7, TUBA1C, TUBA4A, TUBB4B, TUBG1, TUBGCP3, TUBGCP6, TULP3, TUSC3, TWNK, TXLNA, TXN2, TXNDC16, TXNDC2, TXNL1, TXNRD1, TYK2, TYRO3, TYW1, TYW1B, U2SURP, UAP1, UBA5, UBA52,
UBA7, UBAC2-AS1, UBB, UBE2D1, UBE2D2, UBE2D4, UBE2O, UBL3, UBLCP1, UBR1, UBR5, UBXN2B, UBXN4, UBXN7, UCK1, UGDH, UHRF2, ULBP2, UMPS, UNC13D, UNC50, UNK, UPF1, UPF2, UQCRC1,
UQCRQ, USB1, USP19, USP39, USP47, USP48, USP5, USP8, UTP14A, UTP20, UTP25, UVSSA, VCF1, VDAC3, VHL, VIPAS39, VPS11, VPS26C, VPS29, VPS37C, VPS41, VPS51, VPS8, VRK3, VSIG10,
VTI1B, VTRNA1-1, VWA5A, WDR19, WDR27, WDR45B, WDR54, WDR5B, WDR6, WDR83OS, WHAMM, WIPI2, WNT11, WRAP73, WT1-AS, XAB2, XKR8, XPNPEP1, XPNPEP3, XPO4, XRCC1, YIF1A, YIF1B, YIPF2, YIPF4,
YIPF6, YJU2, YKT6, YTHDC1, YWHAE, YWHAH, YY1, ZBTB11, ZBTB25, ZBTB3, ZBTB33, ZBTB4, ZBTB45, ZBTB49, ZC2HC1C, ZC3H11A, ZC3H7B, ZCCHC24, ZCCHC9, ZDHHC4, ZFAND6, ZFP30, ZFP36, ZFYVE9, ZGPAT,
ZMAT1, ZMAT5, ZMYM1, ZMYM2, ZMYM3, ZNF10, ZNF112, ZNF121, ZNF136, ZNF14, ZNF143, ZNF155, ZNF169, ZNF174, ZNF177, ZNF180, ZNF182, ZNF205, ZNF211, ZNF217, ZNF221, ZNF222, ZNF225, ZNF226, ZNF229,
ZNF230, ZNF24, ZNF248, ZNF26, ZNF274, ZNF283, ZNF284, ZNF296, ZNF317, ZNF337, ZNF33B, ZNF350, ZNF37A, ZNF385A, ZNF408, ZNF41, ZNF410, ZNF420, ZNF426, ZNF428, ZNF430, ZNF432, ZNF438, ZNF44, ZNF441,
ZNF443, ZNF45, ZNF461, ZNF474, ZNF48, ZNF484, ZNF501, ZNF507, ZNF511, ZNF513, ZNF521, ZNF530, ZNF544, ZNF546, ZNF552, ZNF562, ZNF565, ZNF571, ZNF585A, ZNF586, ZNF593, ZNF599, ZNF600, ZNF626, ZNF669,
ZNF671, ZNF677, ZNF680, ZNF708, ZNF711, ZNF726, ZNF761, ZNF772, ZNF776, ZNF781, ZNF788P, ZNF79, ZNF792, ZNF813, ZNF816, ZNF816-ZNF321P, ZNF83, ZNF830, ZNF841, ZNF844, ZNF879, ZNF93, ZNHIT2, ZSCAN2, ZW10
